Organism: Homo sapiens
Source: Enrichr library PhenGenI Association 2021
Set type: genes mapped to variants associated with a trait
Resource: https://www.ncbi.nlm.nih.gov/gap/phegeni

Genes (24):
RPL17P44, CBLN4, PPA2, NR3C1, RNA5SP87, RPL12P4, MEIS2, RPS2P6, TRPM1, CNTNAP5, CASP3P1, TJP1, LOC101927066, ATF7IP2, NCAM1, MVB12B, TDRD15, CTH, PBX3, GRM7, LOC101927676, TNFRSF11A, RPL23AP62, GTSCR1

Gene set: Risperidone
